# synaptic vesicle exocytosis (GO:0016079)

Organism: Homo sapiens
Source: miEAA, GO Annotations indirect mature

microRNAs (165):
hsa-let-7e-5p hsa-miR-1-3p hsa-miR-101-3p hsa-miR-103a-2-5p hsa-miR-1184 hsa-miR-1197 hsa-miR-1199-5p hsa-miR-1207-5p hsa-miR-1237-5p hsa-miR-1249-5p hsa-miR-127-5p hsa-miR-128-1-5p hsa-miR-128-2-5p hsa-miR-1293 hsa-miR-1306-5p hsa-miR-130a-3p hsa-miR-130b-3p hsa-miR-1321 hsa-miR-136-5p hsa-miR-148a-3p hsa-miR-148b-3p hsa-miR-149-3p hsa-miR-152-3p hsa-miR-153-3p hsa-miR-155-5p
hsa-miR-15b-5p hsa-miR-1825 hsa-miR-192-3p hsa-miR-193b-3p hsa-miR-194-3p hsa-miR-199a-5p hsa-miR-199b-5p hsa-miR-19a-5p hsa-miR-19b-1-5p hsa-miR-19b-2-5p hsa-miR-19b-3p hsa-miR-206 hsa-miR-208a-5p hsa-miR-208b-5p hsa-miR-218-5p hsa-miR-2277-5p hsa-miR-23b-3p hsa-miR-25-3p hsa-miR-26b-5p hsa-miR-27a-5p hsa-miR-29b-1-5p hsa-miR-301a-3p hsa-miR-301b-3p hsa-miR-31-5p hsa-miR-3138
hsa-miR-3141 hsa-miR-3153 hsa-miR-3154 hsa-miR-3157-5p hsa-miR-3166 hsa-miR-3178 hsa-miR-32-5p hsa-miR-328-3p hsa-miR-335-5p hsa-miR-34a-5p hsa-miR-34b-3p hsa-miR-34c-5p hsa-miR-3622a-3p hsa-miR-3622b-3p hsa-miR-363-3p hsa-miR-363-5p hsa-miR-3664-3p hsa-miR-3666 hsa-miR-367-3p hsa-miR-3919 hsa-miR-3925-3p hsa-miR-3960 hsa-miR-4257 hsa-miR-4267 hsa-miR-4295
hsa-miR-432-5p hsa-miR-4325 hsa-miR-4436a hsa-miR-4467 hsa-miR-4480 hsa-miR-4483 hsa-miR-4488 hsa-miR-4510 hsa-miR-4520-3p hsa-miR-4524b-3p hsa-miR-454-3p hsa-miR-4640-5p hsa-miR-4641 hsa-miR-4676-5p hsa-miR-4697-5p hsa-miR-4726-5p hsa-miR-4728-5p hsa-miR-4739 hsa-miR-4756-5p hsa-miR-4763-3p hsa-miR-4767 hsa-miR-4776-3p hsa-miR-4778-3p hsa-miR-4787-5p hsa-miR-4796-3p
hsa-miR-496 hsa-miR-5000-3p hsa-miR-515-5p hsa-miR-519e-5p hsa-miR-548az-5p hsa-miR-548e-5p hsa-miR-548t-5p hsa-miR-5705 hsa-miR-574-3p hsa-miR-575 hsa-miR-6077 hsa-miR-6127 hsa-miR-6129 hsa-miR-6130 hsa-miR-6132 hsa-miR-6133 hsa-miR-641 hsa-miR-6499-5p hsa-miR-670-3p hsa-miR-6721-5p hsa-miR-6727-5p hsa-miR-6728-3p hsa-miR-6733-5p hsa-miR-6736-3p hsa-miR-6739-5p
hsa-miR-6745 hsa-miR-6748-5p hsa-miR-6749-5p hsa-miR-6751-3p hsa-miR-6756-5p hsa-miR-6765-3p hsa-miR-6766-5p hsa-miR-6770-5p hsa-miR-6781-5p hsa-miR-6783-5p hsa-miR-6785-5p hsa-miR-6797-5p hsa-miR-6804-5p hsa-miR-6807-5p hsa-miR-6815-3p hsa-miR-6819-3p hsa-miR-6836-5p hsa-miR-6846-5p hsa-miR-6848-5p hsa-miR-6871-5p hsa-miR-6875-3p hsa-miR-6877-3p hsa-miR-6883-5p hsa-miR-7-1-3p hsa-miR-7-2-3p
hsa-miR-7-5p hsa-miR-7112-5p hsa-miR-7160-3p hsa-miR-7515 hsa-miR-766-3p hsa-miR-7703 hsa-miR-7977 hsa-miR-8071 hsa-miR-8072 hsa-miR-92a-3p hsa-miR-92b-3p hsa-miR-93-3p hsa-miR-93-5p hsa-miR-95-5p hsa-miR-9500
